GO term: regulation of blood-brain barrier permeability
Species: Rattus norvegicus
Database: Gene Ontology annotations
Description: Any process that modulates blood-brain barrier permeability, the quality of the blood-brain barrier that allows for a controlled passage of substances (e.g. macromolecules, small molecules, ions) into and out of the brain.
Identifier: GO:1905603
Synonyms: regulation of BBB permeability; regulation of blood/brain barrier permeability
Parent terms: is a regulation of vascular permeability; part of maintenance of blood-brain barrier
Child terms with annotated genes: negative regulation of blood-brain barrier permeability (4); positive regulation of blood-brain barrier permeability (4)
Aspect: biological process
Evidence codes: IMP mutant phenotype

Genes annotated directly (1):
- Zeb2 (zinc finger E-box binding homeobox 2): involved in, IMP PMID:34334113

Further genes annotated to more specific terms (8):
- Abcc8 (ATP binding cassette subfamily C member 8)
- Angpt1 (angiopoietin 1)
- Ifnb1 (interferon beta 1)
- Ocln (occludin)
- Sh3gl2 (SH3 domain containing GRB2 like 2, endophilin A1)
- Tjp1 (tight junction protein 1)
- Tjp2 (tight junction protein 2)
- Vegfa (vascular endothelial growth factor A)
